Organism: Homo sapiens
Source: Enrichr library Virus-Host PPI P-HIPSTer 2020
Set type: human proteins that interact, or are predicted to interact, with a virus or viral protein
Resource: http://phipster.org/

Genes (92):
ABI1, ABI2, ABL1, APP, ARHGEF11, ARHGEF4, ASAP1, ASAP2, ATM, B2M, BAG3, BAIAP2L1, BCAR1, BRCA1, CALM1, CD2AP, CD8A, CDK2, CSNK2A1, CTNNB1, DAAM1, DEFA6, DIAPH1, EGFR, ELAVL1,
ENAH, EP300, ESR1, EVL, EZR, FASLG, FBXO11, FMNL1, FN1, FYN, GRB2, GSK3B, HBM, HCK, HSPA4, HSPA5, HSPA8, ING4, ING5, ITK, KIR3DS1, LCK, LYN, MACF1, MEX3C,
MLH1, MSN, NAGK, NCK1, PAICS, PDE4D, PFAS, PKM, PLEC, PLS3, PXN, RAD23B, RPL35, SFN, SPTA1, SPTAN1, SPTB, SPTBN1, SPTBN2, SPTBN5, SQSTM1, SRC, SRPK2, STAT1, STAT3,
STX6, SUMO1, SUMO2, TRIB3, TRIM28, UBC, UBD, VARS1, VAV1, WASF1, YLPM1, YWHAB, YWHAE, YWHAG, YWHAH, YWHAQ, YWHAZ

Gene list: Human enteric coronavirus strain 4408 full_polyprotein 1..4383
